# CTLA4

Organism: Homo sapiens
Source: Harmonizome dataset Pathway Commons Protein-Protein Interactions
Set type: interacting protein
Association: protein-protein associations from low-throughput or high-throughput protein-protein interaction data
Measurement: association by data aggregation

cytotoxic T-lymphocyte-associated protein 4. This gene is a member of the immunoglobulin superfamily and encodes a protein which transmits an inhibitory signal to T cells. The protein contains a V domain, a transmembrane domain, and a cytoplasmic tail. Alternate transcriptional splice variants, encoding different isoforms, have been characterized. The membrane-bound isoform functions as a homodimer interconnected by a disulfide bond, while the soluble isoform functions as a monomer. Mutations in this gene have been associated with insulin-dependent diabetes mellitus, Graves disease, Hashimoto thyroiditis, celiac disease, systemic lupus erythematosus, thyroid-associated orbitopathy, and other autoimmune diseases. [provided by RefSeq, Jul 2008] (NCBI Entrez Gene Database, 1493)

Genes (17):
STAT5B, AP1M1, ELAVL1, TXK, CD80, CD86, YES1, FYN, STAT5A, PTPN11, SRC, LYN, LCK, AP2M1, PIK3R1, JAK2, PPP2R5A

Link: http://www.ncbi.nlm.nih.gov/gene/1493
